congenital nonspherocytic hemolytic anemia 6
Xenopus tropicalis, Alliance of Genome Resources disease annotations

A congenital nonspherocytic hemolytic anemia a mild form of glutathione synthetase deficiency characterized by hemolytic anemia and deficiency in GSH that is limited to the red blood cells, with nucleated cells able to maintain normal or near normal expression levels that has material basis in homozygous or compound heterozygous mutation in GSS on chromosome 20q11.22.

Identifier: DOID:0112252
Synonyms: CNSHA6; glutathione synthetase deficiency of erythrocytes; glutathione synthetase deficiency without 5-oxoprolinuria; GSSDE; hemolytic anemia due to glutathione synthetase deficiency; hemolytic anemia due to glutathione synthetase deficiency of erythrocytes
Parent terms: is a autosomal recessive disease; is a glutathione synthetase deficiency; is a congenital nonspherocytic hemolytic anemia
Evidence codes: IEA electronic annotation

Associated genes (1):
- gss (glutathione synthetase): implicated via orthology, IEA based on GSS (Hsa)
